BIOCARTA_PELP1_PATHWAY
Mus musculus, MSigDB 2026.2.Mm, BioCarta pathways

Pelp1 Modulation of Estrogen Receptor Activity

Members (5):
- Crebbp (CREB binding protein)
- Ep300 (E1A binding protein p300)
- Esr1 (estrogen receptor 1 (alpha))
- Mapk1 (mitogen-activated protein kinase 1)
- Mapk3 (mitogen-activated protein kinase 3)
